G/T mismatch-specific thymine-DNA glycosylase activity
Sus scrofa, Gene Ontology annotations

Hydrolyzes mismatched double-stranded DNA and polynucleotides, releasing free thymine and leaving an apyrimidinic (AP) site.

Identifier: GO:0141016
Parent terms: is a pyrimidine-specific mismatch base pair DNA N-glycosylase activity
Aspect: molecular function
Evidence codes: IEA electronic annotation

Genes annotated directly (1):
- TDG (thymine DNA glycosylase): enables, IEA
